Set: transdifferentiation (GO:0060290)
Species: Caenorhabditis elegans
Database: WormEnrichr library GO Biological Process 2018
Set type: genes annotated to a Gene Ontology biological process

Genes (10):
- ash-2 (B30.2/SPRY domain-containing protein;Set1/Ash2 histone methyltransferase complex subunit ash-2)
- ceh-6 (Homeobox protein ceh-6)
- cfp-1 (CXXC-type zinc finger protein 1)
- dpy-30 (Dosage compensation protein dpy-30)
- egl-27 (Egg-laying defective protein 27;GATA-type domain-containing protein)
- jmjd-3.1 (JmjC domain-containing protein;Lysine-specific demethylase jmjd-3.1)
- rbbp-5 (Retinoblastoma-binding protein homolog 5)
- sem-4 (Spalt-like protein sem-4)
- set-2 (Histone-lysine N-methyltransferase set-2)
- wdr-5.1 (WD repeat-containing protein wdr-5.1)
